innervation
Danio rerio, ZFIN single-gene phenotypes, by affected structure or process

The process in which a nerve invades a tissue and makes functional synaptic connection within the tissue.

Identifier: GO:0060384
Parent terms: is a multicellular organismal process; part of nerve development
Child terms with annotated genes: axonogenesis involved in innervation (4); synapse assembly involved in innervation (1)
Aspect: biological process

Genes whose perturbation gives this phenotype (8):
- anos1a (anosmin 1a): (disrupted) jt0012Tg + MO2-anos1a ZDB-PUB-090526-33
- atp13a2 (ATPase cation transporting 13A2): (disrupted) WT + MO2-atp13a2 + MO3-atp13a2 ZDB-PUB-190418-14
- chodl (chondrolectin): (disrupted) ml2Tg + MO3-chodl ZDB-PUB-120330-1
- fmr1 (fragile X messenger ribonucleoprotein 1): (decreased occurrence) WT + MO1-fmr1 + MO2-fmr1 ZDB-PUB-061031-11
- rb1 (retinoblastoma 1): (decreased occurrence) rb1<te226a/te226a>; rw021Tg/+ ZDB-PUB-121206-46; (decreased occurrence) rb1<te226a/te226a> ZDB-PUB-121206-46
- rtn4a (reticulon 4a): (disrupted) WT + MO3-rtn4a ZDB-PUB-081203-27
- rtn4r (reticulon 4 receptor): (disrupted) WT + MO2-rtn4r ZDB-PUB-081203-27; (disrupted) WT + MO1-rtn4r ZDB-PUB-081203-27
- sec61a1a (SEC61 translocon subunit alpha 1a): (disrupted) sec61a1a<c163/c163> (AB) ZDB-PUB-111011-18

Further genes annotated to more specific terms (4):
gars1, fus, aldh1a2, alcamb
